# hepatocyte apoptotic process

Organism: Homo sapiens
Source: Harmonizome dataset GO Biological Process Annotations
Set type: biological process
Association: gene-biological process associations from curated gene annotations
Measurement: association by literature curation

Any apoptotic process in a hepatocyte, the main structural component of the liver. (Gene Ontology, GO_0097284)

Genes (13):
- FAS (Fas cell surface death receptor)
- STK3 (serine/threonine kinase 3)
- MTCH2 (mitochondrial carrier 2)
- STK4 (serine/threonine kinase 4)
- BID (BH3 interacting domain death agonist)
- BCL2L1 (BCL2 like 1)
- GSN (gelsolin)
- RB1 (RB transcriptional corepressor 1)
- KRT18 (keratin 18)
- ARF6 (ARF GTPase 6)
- CASP8 (caspase 8)
- PIK3CG (phosphatidylinositol-4,5-bisphosphate 3-kinase catalytic subunit gamma)
- KRT8 (keratin 8)

Link: http://amigo.geneontology.org/amigo/term/GO:0097284
